Age related macular degeneration
Homo sapiens, DisGeNET, curated associations

UMLS: C0242383
Class: Disease or Syndrome

Associated genes (30):
- ABCA4 (ATP binding cassette subfamily A member 4): score 0.70; CTD, GENOMICS_ENGLAND; 1 papers
- CFB (complement factor B): score 0.70; CTD, GENOMICS_ENGLAND; 1 papers
- C3 (complement C3): score 0.70; CTD, GENOMICS_ENGLAND; 4 papers
- ARMS2 (age-related maculopathy susceptibility 2): score 0.70; CTD, GENOMICS_ENGLAND; 3 papers
- C2 (complement C2): score 0.68; CTD, GENOMICS_ENGLAND; 1 papers
- APOE (apolipoprotein E): score 0.50; CTD; 1 papers
- CFH (complement factor H): score 0.50; CTD; 6 papers
- CFHR1 (complement factor H related 1): score 0.50; GENOMICS_ENGLAND; 0 papers
- CFI (complement factor I): score 0.50; CTD; 3 papers
- HTRA1 (HtrA serine peptidase 1): score 0.50; GENOMICS_ENGLAND; 0 papers
- TIMP3 (TIMP metallopeptidase inhibitor 3): score 0.50; CTD; 1 papers
- CFHR3 (complement factor H related 3): score 0.50; GENOMICS_ENGLAND; 0 papers
- HMCN1 (hemicentin 1): score 0.50; GENOMICS_ENGLAND; 0 papers
- RPGR (retinitis pigmentosa GTPase regulator): score 0.43; CTD; 1 papers
- C9 (complement C9): score 0.42; CTD; 1 papers
- CFHR4 (complement factor H related 4): score 0.42; GENOMICS_ENGLAND; 1 papers
- SLC16A8 (solute carrier family 16 member 8): score 0.42; CTD; 1 papers
- CFHR2 (complement factor H related 2): score 0.41; GENOMICS_ENGLAND; 0 papers
- RLBP1 (retinaldehyde binding protein 1): score 0.40; CTD; 1 papers
- VEGFA (vascular endothelial growth factor A): score 0.40; CTD; 1 papers
- RAX2 (retina and anterior neural fold homeobox 2): score 0.40; GENOMICS_ENGLAND; 0 papers
- TLR4 (toll like receptor 4): score 0.37; CTD; 1 papers
- FBLN5 (fibulin 5): score 0.37; GENOMICS_ENGLAND; 0 papers
- C1QTNF5 (C1q and TNF related 5): score 0.37; CTD; 1 papers
- SQSTM1 (sequestosome 1): score 0.34; CTD; 1 papers
- ERCC6 (ERCC excision repair 6, chromatin remodeling factor): score 0.33; CTD; 1 papers
- TNFRSF10A (TNF receptor superfamily member 10a): score 0.33; CTD; 1 papers
- HIC1 (HIC ZBTB transcriptional repressor 1): score 0.30; CTD; 1 papers
- PARP12 (poly(ADP-ribose) polymerase family member 12): score 0.30; CTD; 1 papers
- NMNAT1 (nicotinamide nucleotide adenylyltransferase 1): score 0.30; CTD; 1 papers
